Organism: Homo sapiens
Source: Enrichr library Elsevier Pathway Collection
Set type: genes taking part in a curated pathway
Resource: http://www.transgene.ru/disease-pathways/

Genes (13):
- CREB1 (cAMP responsive element binding protein 1)
- FFAR1 (free fatty acid receptor 1)
- FFAR4 (free fatty acid receptor 4)
- GATA4 (GATA binding protein 4)
- GIP (gastric inhibitory polypeptide)
- GNA11 (G protein subunit alpha 11)
- GNAQ (G protein subunit alpha q)
- GNAS (GNAS complex locus)
- GPR119 (G protein-coupled receptor 119)
- ISL1 (ISL LIM homeobox 1)
- PAX6 (paired box 6)
- PDX1 (pancreatic and duodenal homeobox 1)
- SLC5A1 (solute carrier family 5 member 1)

Gene set: K-cell: GIP Production
